Organism: Rattus norvegicus
Source: Gene Ontology annotations
Aspect: biological process
Evidence codes: IEA electronic annotation; ISO sequence orthology

Genes annotated directly (1):
- Fabp3 (fatty acid binding protein 3): involved in, IEA; ISO

Further genes annotated to more specific terms (3):
Acsl1, Acsl5, Acsl6

GO term: positive regulation of long-chain fatty acid import into cell
Any process that activates or increases the frequency, rate or extent of long-chain fatty acid import into a cell.
Identifier: GO:0140214
Parent terms: is a regulation of long-chain fatty acid import into cell; is a positive regulation of fatty acid transport
Regulates: positively regulates long-chain fatty acid import into cell
Child terms with annotated genes: positive regulation of long-chain fatty acid import across plasma membrane (3)
